Organism: Mus musculus
Source: CellMarker 2.0
Tissue: Spleen
Condition: normal

Marker genes (2):
- Fcer1g (Fc receptor, IgE, high affinity I, gamma polypeptide): reported as CD23; experiment (PMID 35189575)
- Ptprc (protein tyrosine phosphatase receptor type C): reported as B220; experiment (PMID 35189575)

Cell type: Follicular B cell, Spleen
Papers: The impact of hypoxia on B cells in COVID-19. EBioMedicine 2022 (PMID 35189575)
